Organism: Homo sapiens
Source: Gene Ontology annotations
Aspect: biological process
Further genes annotated only to more specific terms: 303
Evidence codes: IBA biological aspect of ancestor; IDA direct assay; IEA electronic annotation; IMP mutant phenotype; ISS sequence or structural similarity; NAS non-traceable author statement; TAS traceable author statement

Genes annotated directly (29):
- CGGBP1 (CGG triplet repeat binding protein 1): involved in, IDA PMID:31547883
- CTCF (CCCTC-binding factor): involved in, IMP PMID:16815976; IEA
- CUL4A (cullin 4A): involved in, NAS PMID:30111536; NAS PMID:34429321; NAS PMID:34720086
- CUL4B (cullin 4B): involved in, NAS PMID:30111536; NAS PMID:34429321; NAS PMID:34720086
- DCAF13 (DDB1 and CUL4 associated factor 13): involved in, NAS PMID:30111536
- DCAF16 (DDB1 and CUL4 associated factor 16): involved in, NAS PMID:34720086
- DCAF8 (DDB1 and CUL4 associated factor 8): involved in, NAS PMID:34429321
- DDB1 (damage specific DNA binding protein 1): involved in, NAS PMID:30111536; NAS PMID:34429321; NAS PMID:34720086
- EZHIP (EZH inhibitory protein): involved in, IDA PMID:30923826
- GLMN (glomulin): involved in, IMP PMID:12604780
- GPX1 (glutathione peroxidase 1): involved in, IDA PMID:16132718
- H1-8 (H1.8 linker histone): involved in, ISS
- H3C1 (H3 clustered histone 1): involved in, IDA PMID:16267050
- HIPK2 (homeodomain interacting protein kinase 2): involved in, TAS
- MACROH2A1 (macroH2A.1 histone): involved in, IMP PMID:20008927
- MIR182 (microRNA 182): acts upstream of, IDA (occurs in macrophage) PMID:28855441
- MIR29A (microRNA 29a): acts upstream of, IDA PMID:23857059
- MIR29B1 (microRNA 29b-1): acts upstream of, IDA PMID:23857059
- MIR29C (microRNA 29c): acts upstream of, IDA PMID:23857059
- NAP1L2 (nucleosome assembly protein 1 like 2): involved in, IMP PMID:35032339; ISS; IEA
- PHB1 (prohibitin 1): involved in, IDA PMID:12466959
- RBX1 (ring-box 1): involved in, NAS PMID:30111536; NAS PMID:34429321; NAS PMID:34720086
- RNF168 (ring finger protein 168): involved in, IMP PMID:20550933
- RNF2 (ring finger protein 2): involved in, IMP PMID:33864376
- RNF8 (ring finger protein 8): involved in, IMP PMID:20550933
- SIRT2 (sirtuin 2): involved in, IMP PMID:23908241; IEA
- UHRF1 (ubiquitin like with PHD and ring finger domains 1): involved in, TAS PMID:33939809
- ZCWPW1 (zinc finger CW-type and PWWP domain containing 1): involved in, IDA PMID:20826339
- ZNF335 (zinc finger protein 335): involved in, IMP PMID:23178126; IBA

Genes annotated directly: involved in, IBA (10):
- HDAC3 (histone deacetylase 3)
- KDM1A (lysine demethylase 1A)
- HDAC9 (histone deacetylase 9)
- METTL23 (methyltransferase 23, arginine)
- HDAC4 (histone deacetylase 4)
- HDAC5 (histone deacetylase 5)
- EHMT2 (euchromatic histone lysine methyltransferase 2)
- EHMT1 (euchromatic histone lysine methyltransferase 1)
- HDAC7 (histone deacetylase 7)
- HDAC11 (histone deacetylase 11)

Genes annotated directly: involved in, IEA (14):
- KMT2A (lysine methyltransferase 2A)
- MBD1 (methyl-CpG binding domain protein 1)
- MBD2 (methyl-CpG binding domain protein 2)
- TET3 (tet methylcytosine dioxygenase 3)
- CTCFL (CCCTC-binding factor like)
- KDM1B (lysine demethylase 1B)
- MECP2 (methyl-CpG binding protein 2)
- PHF19 (PHD finger protein 19)
- TET2 (tet methylcytosine dioxygenase 2)
- TET1 (tet methylcytosine dioxygenase 1)
- MBD3 (methyl-CpG binding domain protein 3)
- SIRT7 (sirtuin 7)
- KDM5A (lysine demethylase 5A)
- KAT8 (lysine acetyltransferase 8)

Genes annotated directly: involved in, ISS; IEA (4):
- TDG (thymine DNA glycosylase)
- KMT2E (lysine methyltransferase 2E (inactive))
- MSL2 (MSL complex subunit 2)
- MTF2 (metal response element binding transcription factor 2)

Complexes and other annotated entities (6):
- CRL4-DCAF13 E3 ubiquitin ligase complex, CUL4A variant: involved in, NAS PMID:30111536
- CRL4-DCAF13 E3 ubiquitin ligase complex, CUL4B variant: involved in, NAS PMID:30111536
- CRL4-DCAF16 E3 ubiquitin ligase complex, CUL4A variant: involved in, NAS PMID:34720086
- CRL4-DCAF16 E3 ubiquitin ligase complex, CUL4B variant: involved in, NAS PMID:34720086
- CRL4-DCAF8 E3 ubiquitin ligase complex, CUL4A variant: involved in, NAS PMID:34429321
- CRL4-DCAF8 E3 ubiquitin ligase complex, CUL4B variant: involved in, NAS PMID:34429321

GO term: epigenetic regulation of gene expression
A process that modulates the frequency, rate or extent of gene expression through chromatin remodeling either by modifying higher order chromatin fiber structure, nucleosomal histones, or cytosine methylation of DNA. Once established, this regulation may be maintained over many cell divisions. It can also be heritable in the absence of the instigating signal.
Identifier: GO:0040029
Synonyms: regulation of gene expression, epigenetic
Parent terms: is a chromatin remodeling; is a regulation of gene expression
Child terms with annotated genes: sex-chromosome dosage compensation (19); epigenetic programming of gene expression (22); negative regulation of gene expression, epigenetic (265); positive regulation of gene expression, epigenetic (60)
